abnormal PP cell morphology
Mus musculus, Mouse Genome Informatics, Mammalian Phenotype annotations of single-gene genotypes

any structural anomaly of the polygonal pancreatic polypeptide producing cells in the islets of Langerhans in the pancreas

Identifier: MP:0009184
Synonyms: abnormal F cell morphology; abnormal pancreatic polypeptide cell morphology; abnormal pancreatic polypeptide-secreting cell morphology
Parent terms: is a abnormal pancreatic islet morphology
Child terms with annotated genes: increased PP cell number (2); decreased PP cell number (5); abnormal PP cell differentiation (1)

Genes whose perturbation gives this phenotype (1):
- Pdx1 (pancreatic and duodenal homeobox 1): Pdx1<tm1.1Stof>/Pdx1<tm1.1Stof> PMID:19487809

Further genes annotated to more specific terms (6):
- Aqp7 (aquaporin 7)
- Insm1 (insulinoma-associated 1)
- Nkx2-2 (NK2 homeobox 2)
- Sox9 (SRY (sex determining region Y)-box 9)
- Tle3 (transducin-like enhancer of split 3)
- Zfp800 (zinc finger protein 800)
